Organism: Homo sapiens
Source: Harmonizome dataset CTD Gene-Disease Associations
Set type: disease
Association: gene-disease associations by manual literature curation
Measurement: association by literature curation

Genes (591):
ADA, BDKRB2, ADRB1, KNG1, ADIPOQ, TAC1, CAT, ADCYAP1, LIPC, NOS2, PTGS2, IL1B, AGT, TNF, REN, IL6, CALCA, CASP3, MAPK3, FOS, MAPK1, BAX, EDN1, CCL2, VEGFA,
BCL2, TGFB1, AKT1, NPPA, NOS3, JUN, MPO, ICAM1, RELA, IL12B, IL10, NFKBIA, MMP9, EGR1, HMOX1, SOD2, POMC, IFNG, CASP9, INS, COL1A1, NPPB, TIMP1, EGFR, BCL2L1,
MMP2, NOS1, CXCL8, TNFRSF1A, NFKB1, NGF, TP53, SPP1, CASP8, STAT3, FASLG, TRPV1, CXCL1, SOD1, CCL3, CFTR, HIF1A, FAS, FGF2, IL2, PRKCD, CREB1, NPY, VCAM1, TH,
AVP, JUNB, MAPK8, IL1A, STAT1, MAPK14, CASP1, IGF1, GFAP, BDNF, HSPA5, DDIT3, GPX1, MYC, LEP, CXCL2, MAPK9, CAV1, ATP2A2, CSF2, CDKN1A, PPARA, CRH, CYCS, ADRB2,
TNFSF10, CTNNB1, PTGS1, CASP7, CASP2, TLR4, FN1, TIMP2, BNIP3, PRKCE, ABCC1, CYBB, CCL5, IL4, ABCB1, SLC22A2, GSK3B, CXCL10, SELL, PRKCA, FOSB, IKBKB, MMP13, CCND1, CYP1A1,
CCN2, MMP1, CDKN1B, IL12A, CAPN2, G6PD, ACTB, PPARG, GJA1, VIM, XDH, RB1, XIAP, PRKCB, PPARGC1A, APEX1, CYP2E1, GSR, SERPINE1, LPL, CYP1A2, COL3A1, EDNRB, GPX3, PARP1,
MAP2K1, GNAS, CTSL, PLAT, CTSB, GSTP1, APOE, ABCC2, RYR2, ADORA1, ADRB3, IGF1R, ACE, ARRB2, MMP3, CTSD, RPS6KB1, PCNA, AGTR1, ODC1, DUSP1, PLA2G4A, CASP6, PRKAA1, EPO,
CYP3A4, HSPA1A, HSPB1, RAC1, LHB, CXCL5, CFLAR, MTOR, IRS1, NR3C1, BAK1, MAOA, SLC22A1, ABCB11, LBP, IL18, F3, ABCC3, SP1, TFRC, MCL1, CD14, CEBPB, TJP1, ALB,
CDK4, IL13, S100B, BIRC5, CX3CL1, CYBA, RAF1, BID, MYH7, APOB, GNAI2, SIRT1, BCL2L11, HSF1, GSTM2, HOMER1, CDK2, THY1, BECN1, ADORA2A, TANK, IL2RA, HSPA8, NOX4, GAPDH,
NCF1, H2AX, BAD, AQP4, APP, CKM, CLU, CASP12, HPCA, KCNH2, CD44, FOXO3, CTF1, UCP2, SDC4, SCD, TACR1, CDH1, FYN, PLAU, PDGFB, GADD45A, ACTA2, GDNF, EZR,
NR4A1, EGF, HSD11B2, PTK2, BBC3, PHGDH, ADM, GUSB, BIRC3, VDAC1, LTF, JAK1, CYP2D6, SRC, TXN, NFE2L2, ANXA1, SLC2A1, CDC25B, ANGPT1, TGFB3, BDKRB1, GSTM1, IL1RN, TGFB2,
DRD1, APOA1, EIF4EBP1, CREM, KLF4, PPP2CA, FOXO1, CNR1, CDK1, SLPI, PCK1, B2M, CCND2, E2F1, ACADM, LCN2, HGF, AGTR2, HMGCS1, ATF4, ID2, CIRBP, HMGB1, OXT, PRLR,
SLC22A8, NT5E, ALAD, ATP5F1A, IDO1, ATRX, HSP90AA1, AIFM1, FKBP4, SST, MIF, GZMA, CCNE1, JUND, CCR5, MYL9, TUBB, F2, HBEGF, GAL, CALR, TGFBR2, BNIP3L, PECAM1, TNFAIP3,
RGS2, CCNB1, MMP7, HK2, NTF3, BCL10, STAT5B, PENK, ITGB1, ADRA2A, ATF6, APAF1, LAMB1, FOSL2, THBS1, ILK, MSN, RAMP2, IL17A, CHUK, PKLR, SERPINH1, EPOR, ASNS, CYP1B1,
SLC22A3, MAP3K5, ITGAM, ADRA1B, IL5, INSIG1, OPRM1, ME1, AOC1, CPS1, HSP90B1, DIABLO, OPRK1, NOX1, SELE, S100A4, SMAD2, HDAC1, CRYAB, SNCA, HRAS, HMGB2, LIF, SREBF1, OSM,
XBP1, SFTPB, PLAUR, ALDH1A1, IFRD1, DNAJB9, CITED2, PTMA, SLC22A4, MSMO1, STAR, AHR, GRK2, CPT1A, TMEM125, EIF2S1, EIF2AK3, HMOX2, PMAIP1, INSR, CDKN1C, RASD1, DDIT4, FABP4, GHRL,
SPTAN1, MMP14, ITGB2, SLC16A1, CASP4, SQSTM1, FOSL1, OLR1, HINT1, ALDH2, CXCR2, SQLE, SLC12A1, EGR2, ACTA1, CAPN1, FKBP1B, CYP2B6, SPARC, PRNP, S100A9, EDNRA, CD151, ACTR3, DMD,
SFPQ, HMGCR, RPS6, TXNRD1, DRD2, MT1A, ALOX5, FBN1, GATA4, COL18A1, RETN, PDGFRB, GABRA4, KDR, CNTF, CCR3, CCL4, PDCD5, CSF2RB, NPR1, CFL1, ARG1, COMT, TNFSF11, GABRA1,
CD40, ELK1, GPAM, EIF2A, PYCARD, PIGC, LDLR, NFATC3, GLUL, MAOB, S100A8, SLC19A1, TNFRSF11B, SMAD3, PCMTD2, EPHX2, SYK, HNRNPDL, NFKBIB, UCP1, XRCC1, CRP, CYP2C9, JAK2, MKI67,
PLCG1, DUSP6, ACACA, CALU, GCNT2, OGA, ABL1, BIRC2, GH1, GRK5, LIN7C, CD36, THBD, IER3, GATA3, CCN1, GDF15, SULT1A1, CLDN1, CALM1, HADH, PER2, KLF1, MGST1, MARCKS,
CDC42, MMP12, MYD88, UCHL1, PDCD4, PDK1, BOK, PPP1R15A, CHEK2, CD5, HSPA1B, PLD1, ADORA3, PIGA, NDRG1, ABTB3, HSBP1, STRIP2, NME6, SAA3P, PHB1, SLC11A2, SGK1, PLCD4, UFM1,
GHR, CXCR4, TUBA4A, MDM2, NFATC1, TRAF2, CRHR1, CUX2, RAMP3, TRIB3, CKB, IGFBP1, TBXAS1, LEPR, RAB7A, TRIM25, LAT, IL7, SRM, FKBP1A, GPT, ATM, C3, CALB1, OCLN,
ACHE, ADNP, HNF1A, CDH2, ZFP36, SLC8A1, STAT6, IL3, COL1A2, TNFRSF10B, FMO1, CXCL12, GRIN2B, VIP, LIPE, APOA2, GCH1, PRL, NQO1, ADAMTS4, HSPB7, FLT1, AQP1, DDB1, AIMP1,
NUCLEOLIN, PPP1R12A, MAPK10, LTB, MYBL2, GCLM, PLCD1, RASA3, TCF7, S100A11, SORD, NR1H4, CYP2C8, RCAN1, ASIC1, AQP2

Set: Hyperemia
The presence of an increased amount of blood in a body part or an organ leading to congestion or engorgement of blood vessels. Hyperemia can be due to increase of blood flow into the area (active or arterial), or due to obstruction of outflow of blood from the area (passive or venous).. The presence of an increased amount of blood in a part or organ; engorgement. (Experimental Factor Ontology, EFO_0003822)
Link: http://ctdbase.org/detail.go?type=disease&acc=MESH:D006940
